GO term: microtubule plus end polymerase activity
Species: Bos taurus
Database: Gene Ontology annotations
Description: Catalysis of the transfer of tubulin dimers to the plus end of a microtubule. The reaction is reversible depending on the availability of dimers.
Identifier: GO:0061863
Parent terms: is a transferase activity; is a catalytic activity, acting on a protein
Aspect: molecular function
Evidence codes: IEA electronic annotation

Genes annotated directly (1):
- CKAP5 (cytoskeleton associated protein 5): enables, IEA
